# HIVEP3 (HIVEP zinc finger 3)

Organism: Homo sapiens
Source: ChEA3 tissue library, upper GI
Content: genes co-expressed with the factor in samples of this tissue

Co-expressed genes (300):
CDC7, ATP5PBP1, A1CF, RPS4XP9, CTD-2587H24.1, RPL12P36, SIGLECL1, DYRK1B, RPL22P19, UNC13A, RPL7P36, ATP6V0E1P1, SLC47A1, COL6A4P2, KCNK17, CNTNAP5, HSPA8P18, NUP210L, KRT18P17, RNF103-CHMP3, RPS3AP44, CARTPT, SIX2, RPL36AP33, RHOT1P3,
DUTP3, OBSCN-AS1, MSANTD3, AC006994.3, NBPF17P, RP3-422G23.4, EYA4, OR14C36, SIRPD, PRDX2P1, UBE2V1P2, NOS1, RTN3P1, SLC1A4, ZXDB, TTC3P1, GPR68, CTD-3105H18.4, PCDHA3, TAGLN3, PDLIM5, CACNB1, RGS11, FRG1BP, HMGN2P17,
EPOP, SELENOI, GNPDA1, SCAND3P1, DRGX, VPS26C, ENOX1, MSH4, RP11-420J11.1, MGAT3, PCSK2, RPL15P18, GCNT1P3, FRMD3, RPL17P49, RP11-289K10.1, PENK, PPA1, SLC5A7, GAL, SYT3, KMT2B, TREH, STXBP1, SLC12A6,
OTOA, MFSD6, RP11-530A18.1, XAGE5, UBE2QL1, FBXO4, PRSS16, ENDOD1, INSM1, KIFAP3, RGS13, CENPS, MROH6, ENO2, AL022067.1, C10orf88, NONOP2, SHB, IFIT1B, OGFOD1P1, DCX, WDR12, CAMKV, ACKR1, SPSB4,
SEZ6L, TTLL2, CHRNA3, MEGF11, AC108925.1, ART5, ZNF768, MLLT11, RP11-101E3.5, OXSR1, GP1BB, ADCY1, TUSC1, DVL1, DLGAP2, ZNF407, SLC8A3, NFU1P2, ARHGEF4, ZNF138, C8orf89, KIF1B, RAD51AP1P1, PIRT, PTPRN2,
FNBP1L, VPS25, USP27X, RP1-281H8.3, SSH3, MPI, AKR1B1P7, RP11-665C16.9, MAP1B, RPL21P47, RP11-424C20.2, NCOA7, RP11-351O1.3, DHRS4, RP11-564D11.3, NKAIN2, SUSD1, NBEAP1, CAMK1G, BMERB1, LEP, DAP3P1, RP3-514P16.1, SLC10A3, NDRG4,
ABHD16B, TIMM8A, PCSK1N, TRIM39, MAP1S, RNF8, JMJD4, AL590762.6, PRPH, NGB, LLGL1, TBX3, RPL12P33, RPL23AP7, RP11-1212A22.7, AC009302.2, NDST1, AC009022.1, MOAP1, TSHR, CTD-2267D19.4, MTCO3P21, RAP1GAP2, SCG3, BCAR1,
MAPK8, LTO1P1, SYN2, PLPPR5, MIGA1, KIF5C, PSMD11, CSNK1A1L, ZFP37, ZHX2, KCNF1, NPAS4, ENO1P4, PNPT1P1, TP53INP2, HNRNPLP2, CTSV, HMSD, IFT70B, C19orf73, SLC25A44, FAM241B, PHTF1, MORC1, GOLGA2P9,
ZNRD2, TNS4, ATP2A2, NDC1, AIF1L, CTD-2623N2.3, GARNL3, IGIP, TEDC1, TMEM63C, SH3GL1, TMED7-TICAM2, VSIG10L, AC069542.1, CTH, CMC4, MAP2, NUP93, PINX1, TGFB1, INTS1, AC011380.8, SEPTIN5, GBX2, DYDC1,
SIX4, PLXNA2, LMBRD2, CHST8, LONRF2, RPL23AP37, GJD3, THAP4, CCDC97, CDH9, RP11-234B24.6, CSE1L, POU3F2, HSPA8P5, PLXNA1, OSTN, IGSF22, NXNL1, SMNDC1, DHTKD1, AC007229.3, AMIGO3, CHGB, GSK3B, PCDHA14,
USP18, PEA15, KLF7, KCNIP1, PRDX5, ETV1, SRM, ACAN, ERF, SBF1, BICD1, S1PR5, SLCO3A1, NPM1P24, ENOPH1, PPP1R7, KCNC3, JAKMIP1, GPRIN1, SLC6A11, PTPN1, ZIC2, FANCL, VIRMA, RP11-730B22.1,
PYCR3, HMGN2P3, PTPRR, DOLK, MINAR1, SLC38A8, ANO8, TMEM86A, DIRAS1, RP11-805F19.4, C15orf62, SNX3, SAMM50, PACS1, IFFO2, SLC10A1, FBP1, MIR1915HG, MRPS18B, RGP1, SMIM10L2A, OR52A1, APOC2, PIANP, COPS9
